Smooth_muscle (part 1 of 4)
Homo sapiens, Enrichr library Jensen TISSUES

Set type: genes or proteins expressed in a tissue or cell type
Resource: http://tissues.jensenlab.org/

Genes (9451):
61E3, A-575C2, A1CF, A2A3Q1, A2BGT6, A4GALT, A8MUH5, AAAS, AADAC, AADAT, AAGAB, AAK1, AAMDC, AAMP, AAR2, AARS1, AARS2, AASDH, AASS, AATF, ABCA1, ABCA12, ABCA2, ABCA5, ABCA7,
ABCA9, ABCB10, ABCB5, ABCB7, ABCB8, ABCB9, ABCC10, ABCC11, ABCC2, ABCC3, ABCC5, ABCC8, ABCD2, ABCD3, ABCE1, ABCF2, ABCG1, ABCG2, ABCG4, ABCG5, ABCG8, ABHD1, ABHD10, ABHD11, ABHD12B,
ABHD13, ABHD14B, ABHD18, ABHD2, ABHD4, ABHD6, ABHD8, ABI3, ABITRAM, ABL1, ABL2, ABLIM1, ABLIM2, ABLIM3, ABR, ABRA, ABRAXAS1, ABRAXAS2, ABTB1, ABTB2, AC002321, ACAA1, ACACA, ACAD8, ACADL,
ACADS, ACADVL, ACAP1, ACAP2, ACAT1, ACAT2, ACBD3, ACBD5, ACBD6, ACCS, ACCSL, ACD, ACER1, ACER2, ACHE, ACIN1, ACKR3, ACMSD, ACO1, ACO2, ACOD1, ACOT1, ACOT12, ACOT2, ACOT6,
ACOT7, ACOT8, ACOT9, ACOX1, ACOX3, ACOXL, ACP5, ACRBP, ACSBG2, ACSF3, ACSL1, ACSL3, ACSM1, ACSM5, ACSS1, ACSS3, ACTA1, ACTA2, ACTB, ACTBL2, ACTC1, ACTG1, ACTG2, ACTL6A, ACTL7A,
ACTL7B, ACTL8, ACTL9, ACTMAP, ACTN1, ACTN2, ACTN4, ACTR1A, ACTR2, ACTR3, ACTR3B, ACTR5, ACTRT1, ACTRT2, ACTRT3, ACVR1, ACVR1C, ACVR2A, ACVR2B, ACVRL1, ACYP1, ACYP2, ADAD1, ADAM12, ADAM15,
ADAM17, ADAM23, ADAM29, ADAM7, ADAM9, ADAMDEC1, ADAMTS10, ADAMTS15, ADAMTS18, ADAMTS2, ADAMTS20, ADAMTS3, ADAMTS5, ADAMTS6, ADAMTS7, ADAMTS9, ADAMTSL1, ADAMTSL2, ADAMTSL3, ADAMTSL4, ADAMTSL5, ADAR, ADARB1, ADARB2, ADAT1,
ADCK1, ADCK2, ADCK5, ADCY1, ADCY2, ADCY3, ADCY4, ADCY5, ADCY6, ADCY8, ADCY9, ADD2, ADD3, ADGRA3, ADGRB3, ADGRD1, ADGRF1, ADGRF2P, ADGRF3, ADGRF4, ADGRG1, ADGRG3, ADGRG4, ADGRG5, ADGRG6,
ADGRG7, ADGRL2, ADGRL3, ADGRL4, ADH5, ADH7, ADI1, ADIG, ADIPOQ, ADIPOR2, ADIRF, ADK, ADM2, ADNP, ADO, ADORA3, ADPRS, ADRM1, ADSL, ADSS2, ADTRP, AEBP1, AEBP2, AEN, AFAP1,
AFAP1L1, AFDN, AFF3, AFF4, AFG1L, AFG2B, AFG3L2, AFMID, AFP, AFTPH, AGA, AGAP1, AGAP3, AGBL1, AGBL2, AGBL3, AGBL4, AGFG2, AGK, AGL, AGMO, AGO4, AGPAT2, AGPAT5, AGRN,
AGRP, AGT, AGTPBP1, AGXT2, AHCTF1, AHCY, AHCYL2, AHDC1, AHNAK, AHNAK2, AHR, AHSA1, AHSA2P, AHSG, AIDA, AIFM3, AIM2, AIMP1, AIMP2, AIP, AIRIM, AJM1, AK096379, AK4, AK5,
AK8, AK9, AKAP1, AKAP11, AKAP12, AKAP13, AKAP14, AKAP6, AKAP7, AKAP8, AKAP8L, AKAP9, AKIRIN1, AKNAD1, AKR1A1, AKR1B1, AKR1B10, AKR1B15, AKR1C8, AKT1, AKT1S1, AKT2, AKT3, AKTIP, AL137798,
AL354822, AL354898, AL583828, AL592170, ALAS1, ALB, ALCAM, ALDH18A1, ALDH1A1, ALDH1A2, ALDH1A3, ALDH1B1, ALDH1L1, ALDH1L2, ALDH3A1, ALDH3A2, ALDH3B2, ALDH4A1, ALDH5A1, ALDH6A1, ALDH8A1, ALDH9A1, ALDOA, ALG10, ALG10B,
ALG14, ALG2, ALG5, ALG9, ALK, ALKBH1, ALKBH2, ALKBH3, ALKBH4, ALKBH5, ALKBH7, ALKBH8, ALLC, ALOX12, ALOX15, ALOX5, ALOXE3, ALPG, ALPI, ALPK1, ALPK2, ALPK3, ALPL, ALPP, ALS2,
ALX1, ALYREF, AMBRA1, AMD1, AMDHD1, AMDHD2, AMFR, AMIGO1, AMMECR1, AMOTL1, AMPD3, AMPH, AMT, AMTN, AMZ2, ANAPC1, ANAPC10, ANAPC11, ANAPC13, ANAPC15, ANAPC16, ANAPC2, ANAPC4, ANAPC5, ANAPC7,
ANGPT1, ANGPT4, ANGPTL1, ANGPTL2, ANGPTL3, ANGPTL6, ANK2, ANKAR, ANKDD1B, ANKFY1, ANKIB1, ANKK1, ANKRD10, ANKRD11, ANKRD12, ANKRD13A, ANKRD13C-DT, ANKRD13D, ANKRD17, ANKRD18A, ANKRD18B, ANKRD2, ANKRD20A2P, ANKRD20A4P, ANKRD22,
ANKRD23, ANKRD24, ANKRD26, ANKRD27, ANKRD28, ANKRD30A, ANKRD30B, ANKRD31, ANKRD33, ANKRD33B, ANKRD34A, ANKRD34B, ANKRD39, ANKRD40, ANKRD44, ANKRD49, ANKRD50, ANKRD52, ANKRD6, ANKRD61, ANKRD7, ANKS1A, ANKS1B, ANKS3, ANKS4B,
ANKUB1, ANKZF1, ANLN, ANO10, ANO2, ANO3, ANO6, ANP32A, ANTKMT, ANXA1, ANXA11, ANXA13, ANXA2, ANXA4, ANXA5, ANXA6, ANXA7, ANXA9, AOAH, AOC2, AOC3, AOX1, AP1G1, AP1G2, AP1M1,
AP2A1, AP2A2, AP2M1, AP3B1, AP3M2, AP3S1, AP4B1, AP4E1, AP4S1, AP5M1, AP5S1, AP5Z1, APAF1, APBA1, APBA2, APBA3, APBB1, APBB2, APC, APCDD1, APCS, APEX1, APH1A, APLF, APLP2,
APMAP, APOA4, APOBEC3A, APOBEC3C, APOBEC3D, APOBEC4, APOBR, APOC1, APOH, APOL1, APOL2, APOL4, APOL5, APOL6, APOLD1, APOOL, APTX, AQP1, AQP11, AQP7, ARAP1, ARAP3, ARC, AREG, ARF1,
ARFGAP1, ARFGAP2, ARFGAP3, ARFGEF1, ARFGEF2, ARFGEF3, ARFIP1, ARFRP1, ARG1, ARGFX, ARGLU1, ARHGAP1, ARHGAP10, ARHGAP11A, ARHGAP11B, ARHGAP15, ARHGAP17, ARHGAP18, ARHGAP19, ARHGAP20, ARHGAP21, ARHGAP22, ARHGAP23, ARHGAP26, ARHGAP29,
ARHGAP30, ARHGAP32, ARHGAP33, ARHGAP35, ARHGAP36, ARHGAP40, ARHGAP42, ARHGDIA, ARHGEF10L, ARHGEF11, ARHGEF12, ARHGEF15, ARHGEF17, ARHGEF25, ARHGEF26, ARHGEF28, ARHGEF3, ARHGEF35, ARHGEF38, ARHGEF39, ARHGEF4, ARHGEF5, ARHGEF9, ARID1A, ARID1B,
ARID3A, ARID5A, ARID5B, ARIH1, ARK2C, ARL10, ARL13A, ARL13B, ARL14EP, ARL15, ARL2, ARL2BP, ARL3, ARL4C, ARL5A, ARL5B, ARL6, ARL6IP1, ARL6IP4, ARL6IP5, ARL6IP6, ARL8A, ARL8B, ARLN, ARMC1,
ARMC10, ARMC5, ARMC7, ARMC8, ARMC9, ARMCX1, ARMCX4, ARMCX5, ARMCX6, ARMH1, ARMH3, ARNT, ARNT2, ARPC2, ARPC5, ARPC5L, ARPIN, ARRDC4, ARSA, ARSB, ARSD, ARSF, ARSJ, ARSK, ART1,
ART5, ARV1, ARVCF, AS3MT, ASAH1, ASAP1, ASAP2, ASAP3, ASB12, ASB13, ASB15, ASB3, ASB5, ASB6, ASB9, ASCC1, ASCC2, ASCC3, ASCL3, ASIC3, ASL, ASMTL, ASNSD1, ASPA, ASPDH,
ASPH, ASPHD1, ASPM, ASPN, ASPRV1, ASRGL1, ASS1, ASTE1, ASTL, ASTN2, ASXL3, ATAD1, ATAD2, ATAD2B, ATAD3A, ATAD3B, ATF1, ATF2, ATF4, ATF5, ATF7IP2, ATG10, ATG101, ATG12, ATG14,
ATG16L2, ATG2B, ATG3, ATG4A, ATG4B, ATG4C, ATG5, ATG7, ATG9A, ATIC, ATL1, ATL2, ATM, ATMIN, ATN1, ATOH7, ATOSA, ATOSB, ATP10A, ATP11B, ATP12A, ATP13A2, ATP13A3, ATP13A4, ATP13A5,
ATP1B1, ATP1B3, ATP1B4, ATP23, ATP2A3, ATP2B1, ATP2B4, ATP2C1, ATP2C2, ATP5F1A, ATP5F1B, ATP5F1C, ATP5F1D, ATP5F1E, ATP5F1EP2, ATP5MC2, ATP5ME, ATP5MG, ATP5MJ, ATP5PB, ATP5PD, ATP5PF, ATP5PO, ATP6AP1, ATP6AP1L,
ATP6V0A2, ATP6V0D1, ATP6V0D2, ATP6V1A, ATP6V1B2, ATP6V1C2, ATP6V1E1, ATP6V1F, ATP6V1G1, ATP6V1H, ATP7B, ATP8A1, ATP8B1, ATP8B4, ATP9A, ATP9B, ATPAF1, ATRIP, ATRX, ATXN1, ATXN10, ATXN2, ATXN2L, ATXN7L2, AUNIP,
AUP1, AURKAIP1, AURKB, AURKC, AUTS2, AVEN, AVL9, AVPI1, AVPR1B, AVPR2, AXDND1, AXIN1, AXIN2, AXL, AZI2, AZIN1, AZIN2, B1AKH7, B3GALT5, B3GAT2, B3GLCT, B3GNT5, B3GNT7, B3GNT9, B4DH84,
B4GALNT4, B4GALT3, B4GALT4, B4GALT6, B4GALT7, B5MC12, B8ZZY5, B9A019, BAALC, BAAT, BACE2, BACH2, BAG1, BAG2, BAG3, BAG4, BAG5, BAG6, BAHCC1, BAHD1, BAIAP2, BAIAP2L1, BAIAP2L2, BAIAP3, BAMBI,
BANF1, BANF2, BAP1, BARD1, BARHL1, BARHL2, BAX, BAZ1A, BAZ1B, BAZ2A, BAZ2B, BBC3, BBOF1, BBS9, BBX, BCAP29, BCAP31, BCAR1, BCAS4, BCAT1, BCDIN3D, BCHE, BCKDHA, BCL10, BCL11A,
BCL2, BCL2L11, BCL2L12, BCL2L13, BCL2L15, BCL2L2, BCL7B, BCL9, BCLAF1, BCLAF3, BCO2, BCORL1, BCS1L, BDH2, BDNF, BECN1, BEND3, BEND4, BEND5, BEND6, BET1L, BEX1, BEX2, BEX3, BFSP1,
BGN, BHLHA9, BHLHE23, BHLHE40, BICC1, BICD1, BICD2, BICDL1, BICDL2, BICRA, BICRAL, BIK, BIN1, BIRC2, BIRC5, BIRC7, BIRC8, BLACE, BLK, BLM, BLNK, BLOC1S4, BLOC1S6, BLTP1, BLTP2,
BLTP3A, BLTP3B, BLVRA, BLVRB, BLZF1, BMAL1, BMF, BMI1, BMP2K, BMP6, BMPR1A, BMS1, BNIP2, BNIP3, BNIP3L, BNIP5, BNIPL, BOC, BOD1L1, BOLA1, BORA, BORCS5, BORCS7, BPIFB1, BPIFB3,
BPIFB6, BPIFC, BPNT1, BPNT2, BRAF, BRAP, BRCA1, BRD3, BRD4, BRD7, BRD8, BRD9, BRDT, BRF2, BRICD5, BRMS1, BRMS1L, BRPF3, BRWD1, BRWD3, BSDC1, BSPH1, BST1, BST2, BSX,
BTAF1, BTBD10, BTBD17, BTBD3, BTBD7, BTBD8, BTF3, BTF3L4, BTG3, BTLA, BTN2A1, BTN2A2, BTN3A2, BTN3A3, BTRC, BUB1, BUB1B, BUB3, BUD13, BUD31, BYSL, BZW2, C10orf120, C10orf62, C10orf71,
C10orf90, C10orf95, C11orf21, C11orf24, C11orf42, C11ORF48, C11orf52, C11orf58, C11orf65, C11orf87, C11orf91, C11orf96, C12orf42, C12orf43, C12orf57, C12orf60, C12orf76, C14orf119, C14orf39, C14orf93, C15orf32, C15orf40, C15orf62, C16orf46, C16orf54,
C16orf78, C17orf100, C17orf58, C17orf75, C17orf78, C18orf32, C18orf54, C19orf18, C19orf38, C19orf44, C19orf47, C19orf53, C1D, C1GALT1, C1GALT1C1, C1orf105, C1orf116, C1orf141, C1orf159, C1orf185, C1orf198, C1orf21, C1orf226, C1orf35, C1orf52,
C1orf56, C1orf74, C1orf94, C1QBP, C1QC, C1QTNF1, C1QTNF6, C1QTNF7, C1S, C20orf202, C21orf58, C21orf91, C22orf15, C22orf46P, C2CD4B, C2CD5, C2orf66, C2orf68, C2orf69, C2orf76, C2orf80, C3, C3orf22, C3orf36, C3orf38,
C3orf62, C3orf70, C4BPB, C5orf15, C5orf47, C5orf58, C5orf63, C5orf67, C6, C6orf118, C6orf62, C7orf57, C8B, C8orf33, C8orf34, C8orf48, C8orf58, C8orf76, C8orf82, C9, C9J9V8, C9JKK2, C9orf152, C9orf43, C9orf78,
CA11, CA12, CA13, CA3, CA7, CAAP1, CAB39, CAB39L, CABCOCO1, CABIN1, CABP1, CABP5, CABS1, CABYR, CACFD1, CACHD1, CACNA1C, CACNA1E, CACNA1G, CACNA2D1, CACNA2D3, CACNA2D4, CACNB1, CACNB2, CACNB4,
CACNG1, CACNG5, CACNG7, CACTIN, CADM4, CAGE1, CALCOCO1, CALCOCO2, CALD1, CALHM1, CALHM2, CALHM3, CALHM4, CALHM5, CALHM6, CALM1, CALML3, CALML4, CALML6, CALN1, CALR, CALU, CALY, CAMK1G, CAMK2A,
CAMK4, CAMKK1, CAMKK2, CAMLG, CAMSAP1, CAMSAP2, CAMTA1, CAND1, CANT1, CANX, CAP2, CAPN1, CAPN11, CAPN14, CAPN3, CAPN8, CAPN9, CAPNS1, CAPRIN1, CAPS2, CAPZA1, CAPZB, CARD14, CARD19, CARD6,
CARD8, CARF, CARHSP1, CARM1, CARMIL1, CARNMT1, CARNS1, CARS2, CARTPT, CASK, CASP1, CASP10, CASP16P, CASP2, CASP3, CASP4, CASP5, CASP8, CASP9, CASQ2, CASR, CASS4, CAST, CASTOR2, CATIP,
CATSPER2, CATSPERB, CATSPERD, CATSPERG, CATSPERQ, CATSPERT, CATSPERZ, CAV1, CAV2, CAV3, CAVIN1, CAVIN2, CAVIN3, CAVIN4, CBFA2T2, CBLB, CBLL1, CBR1, CBR3, CBR4, CBX1, CBX3, CBX4, CBX6, CBX7,
CBX8, CC2D1A, CCAR1, CCAR2, CCBE1, CCDC102A, CCDC102B, CCDC107, CCDC110, CCDC112, CCDC12, CCDC120, CCDC121, CCDC122, CCDC124, CCDC125, CCDC126, CCDC134, CCDC138, CCDC140, CCDC141, CCDC144A, CCDC148, CCDC15, CCDC150,
CCDC152, CCDC154, CCDC159, CCDC160, CCDC167, CCDC170, CCDC171, CCDC172, CCDC174, CCDC175, CCDC178, CCDC18, CCDC182, CCDC184, CCDC185, CCDC186, CCDC190, CCDC198, CCDC25, CCDC27, CCDC28A, CCDC28B, CCDC34, CCDC38, CCDC40,
CCDC51, CCDC57, CCDC59, CCDC60, CCDC61, CCDC63, CCDC68, CCDC69, CCDC7, CCDC71, CCDC77, CCDC78, CCDC8, CCDC81, CCDC82, CCDC83, CCDC85A, CCDC85C, CCDC88C, CCDC89, CCDC9, CCDC90B, CCDC91, CCDC93, CCDC97,
CCDC9B, CCKAR, CCL14, CCL17, CCL2, CCL21, CCL23, CCL25, CCL4, CCM2, CCN1, CCN2, CCN4, CCNB2, CCNB3, CCNC, CCND1, CCND3, CCNDBP1, CCNE1, CCNE2, CCNG1, CCNI, CCNI2, CCNL1,
CCNL2, CCNP, CCNQ, CCNT1, CCNT2, CCNY, CCNYL1, CCR10, CCR9, CCS, CCSER1, CCSER2, CCT2, CCT3, CCT5, CCT6A, CCT6B, CCT7, CCT8L2, CCZ1B, CD101, CD109, CD151, CD164, CD19,
CD1A, CD200, CD244, CD276, CD2AP, CD300A, CD300E, CD300LD, CD300LF, CD300LG, CD33, CD36, CD44, CD53, CD55, CD59, CD6, CD79A, CD81, CD83, CD8B, CD9, CD93, CD99, CD99L2,
CDAN1, CDC14A, CDC16, CDC20B, CDC23, CDC25A, CDC25B, CDC26, CDC27, CDC34, CDC37, CDC37L1, CDC42, CDC42BPG, CDC42EP1, CDC42EP3, CDC42EP4, CDC42SE1, CDC50A, CDC5L, CDC6, CDC7, CDC73, CDCA2, CDCA5,
CDCA7, CDCA8, CDCP1, CDH1, CDH11, CDH13, CDH15, CDH17, CDH2, CDH20, CDH22, CDH23, CDH4, CDH5, CDH6, CDHR1, CDHR4, CDHR5, CDIP1, CDK11A, CDK12, CDK15, CDK16, CDK19, CDK2AP1,
CDK2AP2, CDK4, CDK5, CDK5RAP2, CDK5RAP3, CDK6, CDK7, CDK9, CDKL3, CDKL4, CDKL5, CDKN1B, CDKN1C, CDKN2AIP, CDKN2B, CDKN2C, CDKN2D, CDKN3, CDNF, CDPF1, CDR2, CDR2L, CDRT15, CDRT4, CDS1,
CDS2, CDT1, CDV3, CDYL, CDYL2, CEACAM19, CEACAM21, CEACAM4, CEBPE, CECR2, CELF1, CELF2, CELF3, CELSR2, CELSR3, CEMIP2, CEMP1, CEND1, CENPBD1P, CENPE, CENPF, CENPH, CENPI, CENPL, CENPM,
CENPP, CENPT, CENPU, CENPV, CEP126, CEP128, CEP15, CEP162, CEP164, CEP170, CEP170B, CEP192, CEP20, CEP290, CEP295, CEP350, CEP44, CEP55, CEP57, CEP57L1, CEP68, CEP70, CEP76, CEP83, CEP85,
CEP85L, CEP89, CERS2, CERS4, CERS6, CERT1, CES1, CES2, CES3, CES5A, CETN1, CETN2, CETN3, CFAP119, CFAP157, CFAP161, CFAP20, CFAP210, CFAP251, CFAP263, CFAP276, CFAP299, CFAP300, CFAP36, CFAP410,
CFAP45, CFAP46, CFAP52, CFAP53, CFAP61, CFAP70, CFAP77, CFAP90, CFAP92, CFAP95, CFAP97, CFAP97D1, CFB, CFDP1, CFH, CFHR1, CFHR5, CFI, CFL1, CFL2, CFLAR, CGGBP1, CGN, CGREF1, CHAC1,
CHADL, CHAF1B, CHAMP1, CHCHD1, CHCHD3, CHCHD4, CHCHD6, CHD1, CHD1L, CHD2, CHD3, CHD4, CHD5, CHD7, CHD9, CHDH, CHERP, CHGA, CHGB, CHI3L2, CHIT1, CHLSN, CHM, CHML, CHMP2A,
CHMP4B, CHMP4C, CHMP6, CHMP7, CHN2, CHODL, CHORDC1, CHP2, CHPF2, CHPT1, CHRD, CHRDL1, CHRM2, CHRM3, CHRM4, CHRNA1, CHRNA5, CHRNA7, CHRNB1, CHST11, CHST12, CHST2, CHST7, CHST8, CHST9,
CHSY1, CHTF8, CHTOP, CHUK, CHURC1-FNTB, CIAO1, CIAO2A, CIAO2B, CIAO3, CIB2, CIB3, CIB4, CIBAR1, CIC, CIDEC, CILP, CILP2, CIMAP1A, CIMAP2, CIMAP3, CIMIP2A, CIMIP2B, CIMIP4, CIMIP6, CIP2A,
CIPC, CISD1, CISD2, CISD3, CISH, CITED2, CITED4, CIZ1, CKAP2, CKAP2L, CKAP4, CKAP5, CKB, CKS2, CLASRP, CLCA4, CLCC1, CLCF1, CLCN2, CLCN3, CLCN4, CLCN5, CLCN6, CLCN7, CLDN1,
CLDN12, CLDN15, CLDN18, CLDN3, CLDND2, CLEC16A, CLEC18A, CLEC18B, CLEC18C, CLEC1A, CLEC2B, CLEC2D, CLEC3B, CLEC4C, CLEC4E, CLEC4M, CLEC7A, CLHC1, CLIC4, CLIP1, CLIP2, CLIP3, CLIP4, CLK2, CLK3,
CLK4, CLMP, CLN5, CLNK, CLNS1A, CLOCK, CLP1, CLPB, CLPP, CLPS, CLPX, CLRN1, CLRN3, CLSTN3, CLTA, CLTB, CLTC, CLUH, CLUL1, CLXN, CLYBL, CMAS, CMC1, CMC2, CMC4,
CMKLR2, CMPK1, CMPK2, CMSS1, CMTM2, CMTM4, CMTM6, CMTR1, CMYA5, CNBD1, CNBD2, CNIH1, CNIH2, CNIH3, CNKSR1, CNN1, CNN3, CNNM1, CNNM3, CNOT1, CNOT10, CNOT12, CNOT3, CNOT4, CNOT6L,
CNOT8, CNPY1, CNPY2, CNPY3, CNPY4, CNR1, CNR2, CNRIP1, CNST, CNTD1, CNTF, CNTLN, CNTN2, CNTN5, CNTN6, CNTNAP3, CNTNAP3B, CNTNAP4, CNTRL, CNTROB, COA1, COA3, COA4, COA7, COASY,
COBL, COBLL1, COCH, COG1, COG3, COG4, COG6, COG8, COL11A1, COL12A1, COL13A1, COL15A1, COL16A1, COL17A1, COL1A1, COL1A2, COL21A1, COL23A1, COL3A1, COL4A1, COL4A2, COL5A1, COL5A3, COL6A1, COL6A2,
COL6A3, COL6A6, COL8A1, COL8A2, COL9A3, COLCA1, COLEC10, COLEC11, COLGALT1, COLGALT2, COMMD2, COMMD3, COMMD8, COMMD9, COMT, COPA, COPB1, COPE, COPG1, COPRS, COPS3, COPS4, COPS5, COPS6, COPS7A,
COPS7B, COPS9, COPZ1, COQ10B, COQ3, COQ4, COQ7, COQ8B, COQ9, CORO1B, CORO1C, CORO2A, CORO2B, CORO7-PAM16, COX10, COX11, COX15, COX16, COX17, COX18, COX20, COX4I1, COX5A, COX5B, COX6A1,
COX6A1P2, COX6B1, COX6C, COX7C, COX8A, CP, CPA4, CPAMD8, CPB2, CPD, CPEB1, CPEB4, CPED1, CPLANE1, CPLANE2, CPLX4, CPN1, CPN2, CPNE3, CPNE4, CPNE7, CPNE8, CPSF2, CPSF3, CPSF4,
CPSF4L, CPSF6, CPSF7, CPT1A, CPT1B, CPTP, CRABP1, CRACD, CRACDL, CRACR2A, CRADD, CRAMP1, CRBN, CRCP, CREB1, CREB3L2, CREB3L3, CREB3L4, CREBBP, CREBL2, CRELD2, CRH, CRHBP, CRIP1, CRIP3,
CRISP1, CRISPLD1, CRISPLD2, CRLF1, CRNKL1, CROT, CRP, CRTAC1, CRTAP, CRTC1, CRTC2, CRTC3, CRX, CRY1, CRY2, CRYAB, CRYBA2, CRYBB3, CRYBG1, CRYBG2, CRYGN, CRYGS, CRYL1, CRYM, CRYZ,
CRYZL1, CS, CSAD, CSDC2, CSDE1, CSF1R, CSF2RA, CSF3R, CSGALNACT2, CSKMT, CSMD2, CSMD3, CSN3, CSNK1A1, CSNK1D, CSNK1E, CSNK1G1, CSPG4, CSRNP2, CSRNP3, CST1, CST2, CST3, CST4, CST8,
CST9, CSTF1, CSTF2, CSTF3, CSTPP1, CT45A1, CT45A2, CT45A5, CT47A12, CT47A2, CT47B1, CT62, CT83, CTAGE1, CTAGE4, CTAGE8, CTBP1, CTBP2, CTBS, CTCF, CTDP1, CTDSP2, CTDSPL, CTF1, CTIF,
CTNNA1, CTNNA2, CTNNB1, CTNNBL1, CTNND1, CTNND2, CTPS1, CTPS2, CTSA, CTSB, CTSD, CTSV, CTSZ, CTTN, CTTNBP2, CTTNBP2NL, CTU1, CTU2, CTXN1, CTXN2, CUEDC1, CUEDC2, CUL1, CUL2, CUL3,
CUL4B, CUL5, CUL7, CUL9, CUTC, CUX2, CWC22, CWC25, CWC27, CWF19L1, CWF19L2, CWH43, CX3CL1, CXCL11, CXCL14, CXCR5, CXorf58, CXorf65, CXXC1, CXXC5, CYB561, CYB561A3, CYB5B, CYB5D1, CYB5D2,
CYB5R1, CYB5R3, CYB5R5, CYBC1, CYBRD1, CYC1, CYCS, CYFIP2, CYLC1, CYLD, CYP1B1, CYP24A1, CYP27A1, CYP2B6, CYP2E1, CYP2R1, CYP2U1, CYP2W1, CYP39A1, CYP46A1, CYP4F11, CYP4F2, CYP4Z1, CYP7B1, CYREN,
CYRIA, CYRIB, CYTH3, CYTIP, CYYR1, D3DNK7, D6REZ9, DAAM1, DAAM2, DAB2, DACT2, DAD1, DAG1, DALRD3, DAOA, DAP3, DAPK3, DAPL1, DAPP1, DARS2, DAZAP1, DBF4, DBNDD1, DBNDD2, DBP,
DBR1, DBT, DBX1, DCAF1, DCAF12, DCAF12L1, DCAF12L2, DCAF13, DCAF17, DCAF4, DCAF4L2, DCAF5, DCAF7, DCAF8, DCAF8L1, DCC, DCDC1, DCDC2, DCDC2C, DCHS1, DCHS2, DCLK3, DCLRE1A, DCN, DCP1B,
DCP2, DCPH1, DCPS, DCST1, DCT, DCTD, DCTN1, DCTN2, DCTN3, DCTN4, DCUN1D2, DCUN1D3, DCUN1D4, DCUN1D5, DCXR, DDA1, DDAH1, DDB1, DDB2, DDC, DDHD2, DDIAS, DDIT4, DDIT4L, DDO,
DDOST, DDRGK1, DDX1, DDX17, DDX19A, DDX19B, DDX20, DDX21, DDX23, DDX24, DDX25, DDX3X, DDX3Y, DDX41, DDX42, DDX46, DDX47, DDX5, DDX52, DDX53, DDX55, DDX59, DDX6, DDX60, DDX60L,
DEAF1, DECR1, DECR2, DEF8, DEFB108B, DEFB113, DEFB118, DEFB121, DEFB124, DEFB125, DEFB127, DEFB133, DEFB134, DEK, DELE1, DEMA1, DENND1B, DENND1C, DENND2A, DENND2B, DENND2C, DENND2D, DENND3, DENND4B, DENND5A,
DENND5B, DENND6B, DENR, DEPDC1, DEPDC1B, DEPDC4, DEPDC5, DEPDC7, DEPTOR, DERL2, DERL3, DES, DEUP1, DEXI, DFFA, DFFB, DGCR8, DGKA, DGKD, DGKH, DGKI, DGLUCY, DGUOK, DHAS1, DHCR7,
DHDDS, DHFR, DHFR2, DHH, DHODH, DHPS, DHRS1, DHRS11, DHRS12, DHRS3, DHRS7C, DHRS9, DHTKD1, DHX29, DHX32, DHX34, DHX36, DHX38, DHX58, DHX8, DHX9, DIABLO, DIAPH2, DIAPH3, DIDO1,
DIMT1, DIP2A, DIP2B, DIP2C, DIP2C-AS1, DIPK1A, DIPK2A, DIRAS1, DIRAS2, DIRAS3, DIS3, DIS3L2, DISP1, DISP3, DKC1, DKK1, DKK3, DKKL1, DLAT, DLD, DLEC1, DLEU1, DLG1, DLGAP1, DLGAP2,
DLGAP4, DLGAP5, DLK1, DLST, DLX1, DLX2, DLX4, DLX5, DMBX1, DMD, DMP1, DMPK, DMRTA1, DMTF1, DMTN, DNA2, DNAAF1, DNAAF10, DNAAF11, DNAAF2, DNAAF3, DNAAF6, DNAH1, DNAH10, DNAH11,
DNAH14, DNAH5, DNAH6, DNAH7, DNAH8, DNAI3, DNAI4, DNAI7, DNAJA2, DNAJA3, DNAJA4, DNAJB1, DNAJB11, DNAJB14, DNAJB2, DNAJB4, DNAJB5, DNAJB7, DNAJB9, DNAJC1, DNAJC10, DNAJC12, DNAJC13, DNAJC14, DNAJC15,
DNAJC17, DNAJC18, DNAJC19, DNAJC21, DNAJC24, DNAJC27, DNAJC28, DNAJC3, DNAJC5, DNAJC7, DNAJC8, DNAJC9, DNASE1L2, DNASE1L3, DNM1, DNM1L, DNMT1, DNMT3A, DNMT3B, DNPEP, DNPH1, DNTTIP1, DOCK1, DOCK3, DOCK6,
DOCK7, DOCK8-AS1, DOCK9, DOHH, DOK6, DOP1A, DOP1B, DPEP2, DPF2, DPH5, DPH7, DPM1, DPM2, DPM3, DPP6, DPP8, DPPA2, DPPA4, DPPA5, DPY19L3, DPY19L4, DPY30, DPYD, DPYSL2, DPYSL3,
DPYSL4, DQX1, DR1, DRAM1, DRAP1, DRAXIN, DRC12, DRC2, DRC4, DRC5, DRC7, DRC8, DRC9, DRD1, DRD2, DRG1, DRG2, DRGX, DRICH1, DRP2, DSC1, DSC2, DSCC1, DSG2, DSG4,
DSN1, DSPP, DST, DSTN, DSTYK, DTD1, DTD2, DTHD1, DTL, DTNA, DTNB, DTNBP1, DTX1, DTX3L, DTX4, DTYMK, DUOXA1, DUS1L, DUS2, DUS3L, DUS4L, DUSP1, DUSP10, DUSP13B, DUSP14,
DUSP15, DUSP16, DUSP18, DUSP22, DUSP23, DUSP6, DUSP8, DUT, DVL2, DVL3, DYDC1, DYM, DYNC1H1, DYNC1I1, DYNC1I2, DYNC1LI1, DYNC2H1, DYNC2I1, DYNC2I2, DYNLRB1, DYNLRB2, DYNLT2B, DYRK1A, DYRK4, DYSF,
DZANK1, DZIP1, DZIP3, E2F1, E2F2, E7EN36, E7ENT1, E7EPV4, E9PJI5, EAF2, EAPP, EARS2, EBAG9, EBF2, EBI3, EBNA1BP2, ECE1, ECH1, ECHDC1, ECHDC2, ECHDC3, ECHS1, ECI1, ECI2, ECM2
